# negative regulation of toll-like receptor 5 signaling pathway

Organism: Mus musculus
Source: Gene Ontology annotations
Aspect: biological process
Evidence codes: IDA direct assay

Any process that stops, prevents, or reduces the frequency, rate, or extent of toll-like receptor 5 signaling pathway.

Genes annotated directly (1):
- Tnfaip3 (tumor necrosis factor, alpha-induced protein 3): involved in, IDA PMID:19912257

Identifier: GO:0034148
Synonyms: negative regulation of TLR5 signaling pathway; negative regulation of toll-like receptor 5 signalling pathway
Parent terms: is a negative regulation of immune system process; is a negative regulation of signal transduction; is a regulation of toll-like receptor 5 signaling pathway
Regulates: negatively regulates toll-like receptor 5 signaling pathway
